# IFNA8

Organism: Homo sapiens
Source: Harmonizome dataset Pathway Commons Protein-Protein Interactions
Set type: interacting protein
Association: protein-protein associations from low-throughput or high-throughput protein-protein interaction data
Measurement: association by data aggregation

interferon, alpha 8.  (NCBI Entrez Gene Database, 3445)

Genes (11):
TYK2, PTPN1, STAT1, PTPN11, SOCS3, IFNAR1, IFNAR2, JAK1, SOCS1, APP, PTPN6

Link: http://www.ncbi.nlm.nih.gov/gene/3445
